Organism: Homo sapiens
Source: Gene Ontology annotations
Aspect: biological process
Evidence codes: IBA biological aspect of ancestor; IDA direct assay; IEA electronic annotation; TAS traceable author statement

Genes annotated directly (7):
- ASAH1 (N-acylsphingosine amidohydrolase 1): involved in, IDA PMID:11451951
- PSAP (prosaposin): involved in, IDA PMID:37337846
- SMPD1: involved in, IDA PMID:18815062; IDA PMID:20807762; IDA PMID:22573858; IEA; 1 more
- SMPD2: involved in, IDA PMID:10608884; IDA PMID:14741383; IEA
- SMPD3: involved in, TAS PMID:10823942; IDA PMID:14741383
- SMPD4: involved in, IDA PMID:16517606; IDA PMID:25180167; IBA
- SMPDL3B: involved in, IEA

Shown not to apply (1):
- SMPDL3A: involved in, IDA PMID:26783088

GO term: sphingomyelin catabolic process
The chemical reactions and pathways resulting in the breakdown of sphingomyelin, N-acyl-4-sphingenyl-1-O-phosphorylcholine.
Identifier: GO:0006685
Synonyms: sphingomyelin breakdown; sphingomyelin catabolism; sphingomyelin degradation
Parent terms: is a sphingomyelin metabolic process; is a phospholipid catabolic process; is a sphingolipid catabolic process
